Pathway: Emedastine H1-Antihistamine Action
Species: Mus musculus
Database: PathWhiz, Enrichment Map gene sets
Identifier: PW061990
Note: members projected from human orthologs

Genes (8):
Gng2, Gnaq, Plcb1, Gnb1, Itpr1, Hrh1, Prkcb, Nfkb1
